Organism: Homo sapiens
Source: Harmonizome dataset HuBMAP ASCT+B Annotations
Set type: cell type
Association: gene-cell type associations from curated genetic association studies
Measurement: association by various assays and literature curation

Genes (10):
B3GAT1, CD3D, CD4, CD40LG, CD69, CXCR5, ICOS, MAF, PDCD1, RPL17-C18orf32

Gene list: Lymph node_CT1_T Follicular Helper Cell
Link: http://purl.obolibrary.org/obo/CL_0002038
